Phenotype: decreased rate of mitotic spindle elongation during anaphase B
Species: Schizosaccharomyces pombe
Database: PomBase single-locus phenotype annotations
Description: A cellular process phenotype observed in the vegetative growth phase of the life cycle in which the rate, or speed, of mitotic spindle elongation is decreased during anaphase B.
Identifier: FYPO:0005343
Synonyms: decreased rate of mitotic spindle elongation during anaphase B during vegetative growth; decreased rate of mitotic spindle elongation during mitotic anaphase B; decreased rate of mitotic spindle extension during anaphase B; decreased rate of spindle elongation during anaphase B of mitosis; reduced rate of mitotic spindle elongation during anaphase B
Parent terms: is a decreased rate of mitotic spindle elongation

Genes whose perturbation gives this phenotype (8):
- cut7 (kinesin-5 family plus-end directed microtubule motor, bimC subfamily Cut7): cut7-122 (amino_acid_mutation, Not assayed or wild type, cell growth assay) PMID:31089172
- clp1 (Cdc14 family protein phosphatase Clp1): clp1delta (deletion, microscopy) PMID:34080538
- dis1 (TOG/XMAP215 microtubule plus end tracking polymerase Dis1): dis1delta (deletion, microscopy) PMID:34080538
- top2 (DNA topoisomerase II): top2-191 (unknown, Not assayed or wild type, microscopy) PMID:9802907
- klp9 (kinesin-6 family microtubule motor protein Klp9): klp9-G296A (amino_acid_mutation, Not assayed or wild type, microscopy) PMID:28178520; klp9-S596D,S598D,S605D,S611D (amino_acid_mutation, Not assayed or wild type, microscopy) PMID:28178520; klp9-delta234C (partial_amino_acid_deletion, Not assayed or wild type, cell growth assay) PMID:31089172; 9 more
- ark1 (aurora kinase): ark1-as3 (amino_acid_mutation, Not assayed or wild type, microscopy) PMID:25778919
- alp7 (kinetochore-associated protein Alp7): alp7-738 (unknown, Not assayed or wild type, microscopy) PMID:14742702
- ase1 (antiparallel microtubule cross-linking factor Ase1): ase1+ (wild_type, Overexpression, microscopy) PMID:28513584; ase1+ (wild_type, Overexpression, microscopy) PMID:30806623; ase1-S640D,S683D,S688D,S693D (amino_acid_mutation, Not assayed or wild type, microscopy) PMID:28178520
